Gene list: 20460173-ImmPortAntigenProcessingandPresentation
Species: Homo sapiens
Database: Harmonizome dataset GeneSigDB Published Gene Signatures
Study: PMID:20460173
Link: http://genesigdb.org/genesigdb/signaturedetail.jsp?signatureId=20460173-ImmPortAntigenProcessingandPresentation
Set type: PubMedID
Association: gene-PubMedID associations by PubMedID of publication reporting gene signature
Measurement: association by data aggregation

Genes (137):
ADRM1, AP3B1, AZGP1, B2M, CALR, CANX, CD1A, CD1B, CD1C, CD1D, CD1E, CD209, CD4, CD74, CD8A, CD8B, CIITA, CLEC4M, CREB1, CTSB, CTSE, CTSL, CTSS, ECPAS, ERAP1,
ERAP2, FCER1G, FCGRT, HFE, HLA-A, HLA-B, HLA-C, HLA-DMA, HLA-DMB, HLA-DOA, HLA-DOB, HLA-DPA1, HLA-DPB1, HLA-DQA1, HLA-DQA2, HLA-DQB1, HLA-DRA, HLA-DRB1, HLA-DRB4, HLA-DRB5, HLA-E, HLA-F, HLA-G, HSP90AA1, HSP90AB1,
HSPA1B, HSPA1L, HSPA2, HSPA4, HSPA5, HSPA6, HSPA8, ICAM1, IFI30, IFNA1, IFNA10, IFNA13, IFNA14, IFNA16, IFNA17, IFNA2, IFNA21, IFNA4, IFNA5, IFNA6, IFNA7, IFNA8, IFNG, KIR2DL1, KIR2DL3,
KIR2DL4, KIR3DL1, KIR3DL2, KIR3DL3, KIR3DS1, KLRC1, KLRC2, KLRC3, KLRC4, KLRD1, LGMN, LTA, MICB, MR1, NFYA, NFYB, NFYC, PDIA2, PDIA3, PROCR, PSMB8, PSMC1, PSMC2, PSMC3, PSMC4,
PSMC5, PSMC6, PSMD1, PSMD10, PSMD11, PSMD13, PSMD14, PSMD2, PSMD3, PSMD4, PSMD5, PSMD6, PSMD7, PSMD8, PSME1, PSME2, PSME3, RAET1E, RAET1G, RAET1L, RELB, RFX5, RFXANK, RFXAP, SEM1,
SLC10A2, TAP1, TAP2, TAPBP, TAPBPL, THBS1, TRPC4AP, UBR1, UBXN1, ULBP1, ULBP2, ULBP3
